# regulation of endothelial cell migration

Organism: Homo sapiens
Source: miEAA, miRPathDB GO Biological process mature

microRNAs (56):
- hsa-miR-1-3p
- hsa-miR-101-3p
- hsa-miR-124-3p
- hsa-miR-125a-5p
- hsa-miR-126-3p
- hsa-miR-128-1-5p
- hsa-miR-128-2-5p
- hsa-miR-128-3p
- hsa-miR-130a-3p
- hsa-miR-132-3p
- hsa-miR-133b
- hsa-miR-135a-5p
- hsa-miR-138-5p
- hsa-miR-140-5p
- hsa-miR-144-3p
- hsa-miR-145-5p
- hsa-miR-149-5p
- hsa-miR-152-3p
- hsa-miR-155-5p
- hsa-miR-181a-5p
- hsa-miR-181b-5p
- hsa-miR-184
- hsa-miR-185-5p
- hsa-miR-199a-3p
- hsa-miR-199a-5p
- hsa-miR-200b-3p
- hsa-miR-200c-3p
- hsa-miR-203a-3p
- hsa-miR-206
- hsa-miR-21-5p
- hsa-miR-218-5p
- hsa-miR-22-3p
- hsa-miR-223-3p
- hsa-miR-27a-3p
- hsa-miR-27b-3p
- hsa-miR-296-5p
- hsa-miR-29a-3p
- hsa-miR-29b-3p
- hsa-miR-31-3p
- hsa-miR-31-5p
- hsa-miR-326
- hsa-miR-422a
- hsa-miR-429
- hsa-miR-4418
- hsa-miR-4667-5p
- hsa-miR-4700-5p
- hsa-miR-509-3-5p
- hsa-miR-509-5p
- hsa-miR-518a-5p
- hsa-miR-574-3p
- hsa-miR-624-3p
- hsa-miR-625-3p
- hsa-miR-6877-5p
- hsa-miR-8089
- hsa-miR-9-5p
- hsa-miR-92a-2-5p
